PSMB4 (Homo sapiens): relations recorded in curated interaction databases

PSMB4 interacts with ADRM1 (BioGRID) [PMID 26344197, 27114451, 35831314]; AGR2 (BioGRID) [PMID 30575818]; AIRIM (IntAct/BioGRID) [PMID 32296183]; AKIRIN2 (BioGRID) [PMID 34711951]; AKT1 (BioGRID) [PMID 16027165]; AMFR (IntAct/BioGRID) [PMID 22119785]; APP (BioGRID) [PMID 21832049]; AR (BioGRID) [PMID 32814769]; ATF2 (BIND) [PMID 15546613]; ATXN1 (IntAct) [PMID 32814053]; ATXN3 (BioGRID) [PMID 30455355]; BAG3 (BioGRID) [PMID 23824909]; BAP1 (BioGRID) [PMID 35446349]; BCL6 (IntAct/BioGRID) [PMID 32296183]; BRD4 (BioGRID) [PMID 32416067]; CCDC57 (IntAct/BioGRID) [PMID 32296183]; CCDC74A (BioGRID) [PMID 33961781]; CCNF (BioGRID) [PMID 33729478]; CFTR (IntAct/BioGRID) [PMID 17110338, 26618866]; CLEC16A (BioGRID) [PMID 36538041]; CLIC4 (BioGRID) [PMID 26344197]; CNOT2 (IntAct/BioGRID) [PMID 32296183]; CPSF2 (BioGRID) [PMID 26344197]; CRBN (BioGRID) [PMID 23026050]; CUL1 (IntAct/BioGRID) [PMID 9636170, 21145461].
PSMB4 interacts with CUL7 (BioGRID) [PMID 31343991]; DAG1 (IntAct) [PMID 30914516]; DDB2 (BioGRID) [PMID 22863883]; DDI1 (BioGRID) [PMID 27114451]; DDI2 (BioGRID) [PMID 27114451]; DISC1 (IntAct) [PMID 31413325]; DTX2 (IntAct/BioGRID) [PMID 32296183]; DUSP4 (BioGRID) [PMID 28675297]; E2F1 (BIND) [PMID 11799066, 11799067, 15706352, 15731768]; E2F2 (BIND) [PMID 15706352]; E2F3 (BIND) [PMID 15706352]; E2F4 (BIND) [PMID 11799066, 11799067, 15525513, 15706352, 15782160, 15861133]; EEF1A1 (BioGRID) [PMID 22939629]; EGR2 (BIND) [PMID 11909874]; EGR3 (BIND) [PMID 11909874]; EPB41L1 (BioGRID) [PMID 22863883]; EPHA7 (IntAct/BioGRID) [PMID 35384245]; ESR2 (BioGRID) [PMID 29509190]; FBXO38 (BioGRID) [PMID 30804394]; FBXO7 (IntAct/BioGRID) [PMID 26186194, 27497298, 28514442, 33961781, 35182481]; FEV (IntAct/BioGRID) [PMID 35140242]; FOXJ3 (IntAct/BioGRID) [PMID 25609649]; FOXM1 (BIND) [PMID 15654331]; FOXP3 (IntAct/BioGRID) [PMID 25609649]; FSCN1 (BioGRID) [PMID 31298480].
PSMB4 interacts with FSD2 (IntAct/BioGRID) [PMID 25416956]; FZR1 (BioGRID) [PMID 33306668]; GABARAPL1 (IntAct/BioGRID) [PMID 32296183]; GCA (IntAct/BioGRID) [PMID 32296183]; H2AX (IntAct/BioGRID) [PMID 20000738]; HEMK1 (IntAct/BioGRID) [PMID 32296183]; HERC2 (BioGRID) [PMID 25476789]; HGS (IntAct/BioGRID) [PMID 32296183]; HLA-B (IntAct) [PMID 17353931]; HLA-C (IntAct) [PMID 17353931]; HMGB1 (IntAct/BioGRID) [PMID 32203420]; HNRNPA1 (BioGRID) [PMID 24720748]; HNRNPA2B1 (BioGRID) [PMID 22863883]; HSPA8 (BioGRID) [PMID 32687490]; HTRA4 (IntAct/BioGRID) [PMID 31470122]; IGF1R (IntAct/BioGRID) [PMID 35384245]; IKBKE (IntAct) [PMID 17353931]; IQCB1 (BioGRID) [PMID 21565611]; IQGAP1 (BioGRID) [PMID 35831314]; ISG15 (BioGRID) [PMID 34599178]; JARID2 (BIND) [PMID 15542826]; JUN (BIND/IntAct) [PMID 15546613, 25609649]; KANK2 (IntAct/BioGRID) [PMID 32296183]; KDM5A (BIND) [PMID 15949438]; KIF5B (BioGRID) [PMID 22863883].
PSMB4 interacts with KLF15 (IntAct/BioGRID) [PMID 35140242]; KLF16 (IntAct/BioGRID) [PMID 35140242]; KLF8 (IntAct/BioGRID) [PMID 35140242]; KRAS (BioGRID) [PMID 27684187]; KRTAP19-5 (IntAct/BioGRID) [PMID 32296183]; L3MBTL1 (IntAct/BioGRID) [PMID 27705803]; LARP7 (BioGRID) [PMID 29845934]; LCOR (IntAct) [PMID 35914814]; LMBR1L (BioGRID) [PMID 31073040]; LOXL2 (BioGRID) [PMID 31409639]; LRRK2 (IntAct) [PMID 31046837]; MAPK6 (IntAct/BioGRID) [PMID 26972000]; MAPT (IntAct) [PMID 35063084]; MBD1 (BIND) [PMID 14633992]; MBL2 (BioGRID) [PMID 33961781]; MECP2 (BIND) [PMID 14633992]; MED6 (BIND) [PMID 15808511]; MFN2 (BioGRID) [PMID 32877691]; MID1 (BioGRID) [PMID 26748699]; MOB3C (BioGRID) [PMID 37536630]; MTMR10 (IntAct) [PMID 25416956]; MYC (IntAct/BioGRID) [PMID 17314511, 29467282]; MYOZ3 (IntAct/BioGRID) [PMID 32296183]; NELFE (BioGRID) [PMID 26344197]; NHLRC2 (BioGRID) [PMID 31594818].
PSMB4 interacts with NME2 (IntAct) [PMID 17353931]; NRBP2 (IntAct/BioGRID) [PMID 32707033]; NUB1 (BioGRID) [PMID 16707496]; OAZ1 (BioGRID) [PMID 11571290]; OBSL1 (BioGRID) [PMID 31343991]; OPTN (BioGRID) [PMID 33545068]; P2RY6 (IntAct/BioGRID) [PMID 30833792]; P4HA3 (IntAct/BioGRID) [PMID 32296183]; PAAF1 (BioGRID) [PMID 35831314]; PARP1 (BIND) [PMID 15808511]; PCK1 (BioGRID) [PMID 21726808]; PDIA5 (BioGRID) [PMID 33961781]; PEX19 (BioGRID) [PMID 26344197]; PFDN5 (IntAct/BioGRID) [PMID 32296183]; PITX2 (IntAct/BioGRID) [PMID 32296183]; PKN1 (IntAct/BioGRID) [PMID 32296183]; PLK1 (HPRD) [PMID 11205743]; POLR2A (BIND) [PMID 15899964]; POMP (IntAct/BioGRID/HPRD) [PMID 17189198, 17948026, 26186194, 28514442, 33961781]; PPL (BioGRID) [PMID 26344197]; PRKCA (IntAct/BioGRID) [PMID 21988832]; PRKN (IntAct/BioGRID) [PMID 23503661, 32814053]; PROP1 (IntAct/BioGRID) [PMID 32296183]; PRPF19 (BioGRID) [PMID 15660529, 35271311]; PSMA1 (IntAct/DIP/BioGRID/HPRD) [PMID 7811265, 12376572, 15887188, 17948026, 22863883, 22939629 and 10 more].
PSMB4 interacts with PSMA2 (IntAct/DIP/BioGRID/HPRD) [PMID 7811265, 12376572, 15660529, 15887188, 17948026, 19193609 and 12 more]; PSMA3 (IntAct/DIP/BioGRID/HPRD) [PMID 7811265, 12376572, 15887188, 17948026, 22863883, 22939629 and 10 more]; PSMA4 (IntAct/DIP/BioGRID) [PMID 9311996, 22863883, 22939629, 25599644, 26186194, 26344197 and 7 more]; PSMA5 (IntAct/DIP/BioGRID/HPRD) [PMID 7811265, 12376572, 15887188, 17948026, 22863883, 22939629 and 11 more]; PSMA6 (IntAct/DIP/BioGRID/HPRD) [PMID 7811265, 15887188, 17948026, 22863883, 22939629, 25599644 and 8 more]; PSMA7 (IntAct/DIP/BioGRID/HPRD) [PMID 7811265, 12376572, 15887188, 17948026, 22863883, 22939629 and 10 more]; PSMA8 (IntAct/BioGRID) [PMID 22939629, 26186194, 26344197, 28514442, 33961781]; PSMB1 (IntAct/DIP/BioGRID/HPRD) [PMID 7811265, 12376572, 15887188, 22863883, 22939629, 25599644 and 10 more]; PSMB10 (BioGRID/HPRD) [PMID 15887188, 17948026, 22939629, 26344197, 33961781, 35831314]; PSMB2 (IntAct/DIP/BioGRID/HPRD) [PMID 7811265, 12376572, 15887188, 17948026, 22863883, 22939629 and 10 more]; PSMB3 (IntAct/DIP/BioGRID/HPRD) [PMID 7811265, 12376572, 15887188, 17948026, 22863883, 22939629 and 9 more]; PSMB5 (IntAct/DIP/BioGRID/HPRD) [PMID 7811265, 12376572, 17948026, 22863883, 22939629, 25599644 and 8 more]; PSMB6 (IntAct/DIP/BioGRID/HPRD) [PMID 7811265, 12376572, 15887188, 17948026, 22863883, 22939629 and 9 more]; PSMB7 (IntAct/DIP/BioGRID/HPRD) [PMID 7811265, 12376572, 15887188, 17948026, 22863883, 22939629 and 9 more]; PSMB8 (BioGRID/HPRD) [PMID 7811265, 15887188, 17948026, 22863883, 22939629, 26344197 and 2 more]; PSMB9 (IntAct/BioGRID/HPRD) [PMID 7811265, 15887188, 26186194, 26344197, 28514442, 33961781]; PSMC1 (IntAct/BioGRID) [PMID 26344197, 27342858, 29636472, 30479383, 35271311, 35831314]; PSMC2 (IntAct/BioGRID) [PMID 22939629, 26344197, 27342858, 29636472, 30479383, 35271311 and 1 more]; PSMC3 (IntAct/BioGRID) [PMID 22939629, 26344197, 27342858, 29636472, 30479383, 35271311 and 1 more]; PSMC4 (IntAct/BioGRID) [PMID 26344197, 27342858, 29636472, 30479383, 35271311, 35831314]; PSMC5 (IntAct/BioGRID) [PMID 16707496, 22939629, 24720748, 26344197, 27342858, 29636472 and 3 more]; PSMC6 (IntAct/BioGRID) [PMID 26344197, 27342858, 29636472, 30479383, 33961781, 35831314]; PSMD1 (IntAct/BioGRID) [PMID 22939629, 26344197, 29636472, 30479383, 35271311, 35831314]; PSMD10 (BioGRID) [PMID 35831314]; PSMD11 (IntAct/BioGRID) [PMID 22939629, 26186194, 26344197, 28514442, 29636472, 30479383 and 2 more].
PSMB4 interacts with PSMD12 (IntAct/BioGRID) [PMID 22939629, 26186194, 26344197, 29636472, 30479383, 35271311 and 1 more]; PSMD13 (IntAct/BioGRID) [PMID 22939629, 26186194, 26344197, 29636472, 30479383, 35271311 and 1 more]; PSMD14 (IntAct/BioGRID) [PMID 17323924, 22939629, 26344197, 27428775, 28821611, 29636472 and 3 more]; PSMD2 (IntAct/BioGRID) [PMID 22939629, 26344197, 28539385, 29636472, 30479383, 35271311 and 1 more]; PSMD3 (IntAct/BioGRID) [PMID 22939629, 26344197, 29636472, 30479383, 33961781, 35271311 and 1 more]; PSMD4 (IntAct/BioGRID) [PMID 22939629, 26344197, 27114451, 29636472, 30479383, 35271311 and 1 more]; PSMD5 (BioGRID) [PMID 22939629, 26344197, 35831314]; PSMD6 (IntAct/BioGRID) [PMID 22939629, 26344197, 29636472, 30479383, 35271311, 35831314]; PSMD7 (IntAct/BioGRID) [PMID 22939629, 26344197, 29636472, 30479383, 35831314]; PSMD8 (IntAct/BioGRID) [PMID 22939629, 29636472, 30479383, 35831314]; PSMD9 (BioGRID) [PMID 24720748, 35831314]; PSME1 (IntAct/BioGRID) [PMID 26186194, 28514442, 33961781, 35271311, 35831314]; PSME2 (IntAct/BioGRID) [PMID 26186194, 28514442, 33961781, 35831314]; PSME3 (BioGRID) [PMID 22939629, 35831314]; PSME3IP1 (BioGRID) [PMID 35271311]; PSME4 (IntAct/BioGRID) [PMID 26186194, 28514442, 33961781, 35271311]; PSMF1 (IntAct/BioGRID) [PMID 26186194, 28514442, 33961781]; PSMG1 (IntAct/BioGRID) [PMID 28514442, 33961781]; PSMG2 (IntAct/BioGRID) [PMID 26186194, 26344197, 28514442, 33961781]; PSMG3 (BioGRID) [PMID 17189198]; PTPN11 (BioGRID) [PMID 28675297]; PTPN2 (BioGRID) [PMID 28675297]; RAB11A (IntAct/BioGRID) [PMID 29568061]; RAD23A (BioGRID) [PMID 19013454]; RAD23B (BioGRID) [PMID 27114451].
PSMB4 interacts with RB1 (BIND) [PMID 15949438]; RBL2 (BIND) [PMID 15525513, 15861133]; RECQL4 (BioGRID) [PMID 29229926]; RHOBTB1 (BIND) [PMID 15949438]; RIGI (BioGRID) [PMID 32513696]; RIPK1 (IntAct/BioGRID) [PMID 32707033]; RITA1 (BioGRID) [PMID 35701858]; RNF11 (IntAct) [PMID 32814053]; RNF8 (BioGRID) [PMID 35831895]; RPP38 (BioGRID) [PMID 22863883]; RUNX1 (IntAct) [PMID 35914814]; SEM1 (IntAct/BioGRID) [PMID 18775730, 30479383]; SHLD3 (IntAct) [PMID 29656893]; SKP1 (IntAct/BioGRID) [PMID 27705803]; SLC16A11 (IntAct) [PMID 28666119]; SLX4 (IntAct/BioGRID) [PMID 19596235]; SMAD1 (BIND/IntAct/BioGRID/HPRD) [PMID 11438941, 11571290, 12097147, 15231748, 32296183]; SMARCA4 (BIND) [PMID 15780937]; SMG7 (BioGRID) [PMID 29395067]; SOHLH1 (IntAct/BioGRID) [PMID 32296183]; SOX2 (BioGRID) [PMID 34732716]; SPG21 (IntAct/BioGRID) [PMID 32296183]; SQSTM1 (BioGRID) [PMID 34385323]; STK24 (IntAct/BioGRID) [PMID 32707033]; STK32C (IntAct/BioGRID) [PMID 32707033].
PSMB4 interacts with SULT1A3 (BioGRID) [PMID 22939629]; SULT1A4 (BioGRID) [PMID 22939629]; SYAP1 (BioGRID) [PMID 22939629]; SYNPO2L (IntAct/BioGRID) [PMID 32296183]; SYVN1 (IntAct/BioGRID) [PMID 22119785]; TAF1 (BIND) [PMID 15899964, 15988478]; TARDBP (IntAct) [PMID 32814053]; TEKT5 (IntAct/BioGRID) [PMID 32296183]; TENT5C (BioGRID) [PMID 32963011]; TFAP2D (IntAct/BioGRID) [PMID 32296183]; THRA (BIND) [PMID 15808511]; TLE5 (IntAct/BioGRID) [PMID 32296183]; TNIP2 (BioGRID) [PMID 27609421]; TP53 (IntAct/BioGRID) [PMID 35140242]; TPTE2 (BioGRID) [PMID 28675297]; TRAF6 (IntAct) [PMID 17353931]; TRIM67 (BioGRID) [PMID 36215168]; U2AF2 (BioGRID) [PMID 26344197]; UBA2 (BioGRID) [PMID 26344197]; UBB (IntAct) [PMID 30479383]; UBD (BioGRID) [PMID 16707496]; UBE2M (BioGRID) [PMID 28581483]; UBE3A (BioGRID) [PMID 22645313, 29426014, 30257870]; UBE3C (BioGRID) [PMID 35271311]; UBQLN1 (BioGRID) [PMID 27114451].
PSMB4 interacts with UBQLN2 (BioGRID) [PMID 27114451]; UCHL5 (IntAct/BioGRID) [PMID 18922472, 19490896, 26344197, 34761751, 35271311]; UFL1 (BioGRID) [PMID 32807901]; USP14 (BioGRID) [PMID 30425250]; USP15 (BioGRID) [PMID 28276505]; USP7 (BioGRID) [PMID 19193609]; USP9X (BioGRID) [PMID 22939629]; VCP (BioGRID) [PMID 35831314]; VIRMA (BioGRID) [PMID 29507755]; YAP1 (BioGRID) [PMID 25796446, 27684187]; YBX1 (BioGRID) [PMID 22939629]; ZBTB33 (BIND) [PMID 15543138]; ZNF197 (HPRD) [PMID 7811265, 12376572, 15887188, 17948026]; ZNF598 (BioGRID) [PMID 28685749]; ZRANB1 (BioGRID) [PMID 35944360].
PSMB4 is in a complex with ADRM1 (IntAct) [PMID 14681455, 19489727, 29636472]; OAZ1 (CORUM) [PMID 12097147]; PSMA1 (IntAct/CORUM) [PMID 7811265, 11676531, 11812135, 14681455, 19489727, 29636472]; PSMA2 (IntAct/CORUM) [PMID 7811265, 11676531, 11812135, 14681455, 19489727, 29636472]; PSMA3 (IntAct/CORUM) [PMID 7811265, 11676531, 11812135, 14681455, 19489727, 29636472]; PSMA4 (IntAct/CORUM) [PMID 7811265, 11676531, 11812135, 14681455, 19489727, 29636472]; PSMA5 (IntAct/CORUM) [PMID 7811265, 11676531, 11812135, 14681455, 19489727, 29636472]; PSMA6 (IntAct/CORUM) [PMID 7811265, 11676531, 11812135, 14681455, 19489727, 29636472]; PSMA7 (IntAct/CORUM) [PMID 7811265, 11676531, 11812135, 14681455, 19489727, 29636472]; PSMB1 (IntAct/CORUM) [PMID 7811265, 11676531, 11812135, 14681455, 19489727, 29636472]; PSMB2 (IntAct/CORUM) [PMID 7811265, 11676531, 11812135, 14681455, 19489727, 29636472]; PSMB3 (IntAct/CORUM) [PMID 7811265, 11676531, 11812135, 14681455, 19489727, 29636472]; PSMB5 (IntAct/CORUM) [PMID 7811265, 11676531, 11812135, 14681455, 19489727, 29636472]; PSMB6 (IntAct/CORUM) [PMID 7811265, 11676531, 11812135, 14681455, 19489727, 29636472]; PSMB7 (IntAct/CORUM) [PMID 7811265, 11676531, 11812135, 14681455, 19489727, 29636472]; PSMC1 (IntAct/CORUM) [PMID 11676531, 11812135, 14681455, 19489727, 29636472]; PSMC2 (IntAct/CORUM) [PMID 11676531, 11812135, 14681455, 19489727, 29636472]; PSMC3 (IntAct/CORUM) [PMID 11676531, 11812135, 14681455, 19489727, 29636472]; PSMC4 (IntAct/CORUM) [PMID 11676531, 11812135, 14681455, 19489727, 29636472]; PSMC5 (IntAct/CORUM) [PMID 11676531, 11812135, 14681455, 19489727, 29636472]; PSMC6 (IntAct/CORUM) [PMID 11676531, 11812135, 14681455, 19489727, 29636472]; PSMD1 (IntAct/CORUM) [PMID 11676531, 14681455, 19489727, 29636472]; PSMD10 (CORUM) [PMID 11676531]; PSMD11 (IntAct/CORUM) [PMID 11676531, 14681455, 19489727, 29636472]; PSMD12 (IntAct/CORUM) [PMID 11676531, 14681455, 19489727, 29636472].
PSMB4 is in a complex with PSMD13 (IntAct/CORUM) [PMID 11676531, 11812135, 14681455, 19489727, 29636472]; PSMD14 (IntAct/CORUM) [PMID 11676531, 14681455, 19489727, 29636472]; PSMD2 (IntAct/CORUM) [PMID 11676531, 14681455, 19489727, 29636472]; PSMD3 (IntAct/CORUM) [PMID 11676531, 14681455, 19489727, 29636472]; PSMD4 (IntAct/CORUM) [PMID 11676531, 11812135, 14681455, 19489727, 29636472]; PSMD5 (CORUM) [PMID 11676531]; PSMD6 (IntAct/CORUM) [PMID 11676531, 14681455, 19489727, 29636472]; PSMD7 (IntAct/CORUM) [PMID 11676531, 14681455, 19489727, 29636472]; PSMD8 (IntAct/CORUM) [PMID 11676531, 14681455, 19489727, 29636472]; PSMD9 (CORUM) [PMID 11676531]; PSME1 (CORUM) [PMID 11676531]; PSME2 (CORUM) [PMID 11676531]; PSME3 (CORUM) [PMID 7811265]; SEM1 (IntAct) [PMID 14681455, 19489727, 29636472]; SMAD1 (CORUM) [PMID 12097147].